metalloexopeptidase activity
Pseudomonas aeruginosa PAO1, Gene Ontology annotations

Catalysis of the hydrolysis of a peptide bond not more than three residues from the N- or C-terminus of a polypeptide chain by a mechanism in which water acts as a nucleophile, one or two metal ions hold the water molecule in place, and charged amino acid side chains are ligands for the metal ions.

Identifier: GO:0008235
Parent terms: is a metallopeptidase activity; is a exopeptidase activity
Child terms with annotated genes: metallocarboxypeptidase activity (2); metalloaminopeptidase activity (7); metallodipeptidase activity (2)
Aspect: molecular function
Evidence codes: IBA biological aspect of ancestor; IEA electronic annotation

Genes annotated directly (2):
- PA0639 (hypothetical protein): enables, IBA
- PA2102 (hypothetical protein): enables, IBA

Genes annotated directly: enables, IEA (5):
PA2939, PA2748, map, PA0328, pepA

Further genes annotated to more specific terms (8):
PA2172 PA2393 PA2831 PA3054 PA3247 PA4498 PA5396 pepP
